Set: 19074878-SuppTable2
Species: Homo sapiens
Database: Harmonizome dataset GeneSigDB Published Gene Signatures
Study: PMID:19074878
Link: http://genesigdb.org/genesigdb/signaturedetail.jsp?signatureId=19074878-SuppTable2
Set type: PubMedID
Association: gene-PubMedID associations by PubMedID of publication reporting gene signature
Measurement: association by data aggregation

Genes (113):
RPS3A, B2M, PLCD4, EEF2, GSTA4, SOD1, ID2, NPY, ACADVL, CRIP2, GABRB1, PDGFA, PTMA, PCNA, GHR, ARF6, PCOLCE, NOS3, EPHA7, RPL13, CD5, NFKBIA, IGF2R, MAK, PSMB4,
NRAS, RPL19, ID1, TFRC, SLC6A11, RPL10, AKT1, VCP, MYCN, CD3G, RPS11, HRK, CXCR4, DCC, GMFB, TACR1, TNFRSF1A, ANXA1, RPS12, ALDOA, ATP5F1B, RPS19, RPL11, IRS1, INSR,
HSPD1, ANXA5, MGST1, ERBB2, ANXA2, AKR1A1, PNLIP, COX5A, GLRA1, COX5B, GFRA2, PSMA1, P2RX1, CXCL6, TGFB3, GRM1, CTSL, UNC5A, CXCL10, CXCL2, PSMB6, GSTM2, EPHA3, GRM5, COX4I1,
AK3, GABRR1, PMP22, CD44, SLC25A5, ATP5MC2, ALDH3A2, FOS, ATP5PB, NME1, ARAF, CHRNB1, MIF, ESR2, LIMK1, CFL1, HSPB1, CLU, STAT3, NME2, POR, TAC1, ID3, RPS4X, ATP5MC1,
CD80, ATP6V1F, PLAUR, PSMA6, HSP90AB1, UNC5B, ARF5, PTPRN, NEO1, DBH, ACADL, CSF2, NGF
